Organism: Aspergillus nidulans FGSC A4
Source: Gene Ontology annotations
Aspect: biological process
Evidence codes: IMP mutant phenotype

Genes annotated directly (2):
- ANIA_00387 (deoxyribodipyrimidine photo-lyase PHR1): acts upstream of or within, IMP PMID:18495868
- ANIA_02330 (protein lsdA): acts upstream of or within, IMP PMID:11453253

GO term: negative regulation of cleistothecium development
Any process that stops, prevents, or reduces the frequency, rate or extent of cleistothecium development, a process that leads to the formation of a cleistothecium. The cleistothecium is a closed sexual fruiting body that contains ascospores in linear asci, characteristic of some filamentous Ascomycete fungi such as members of the genera Aspergillus and Emericella.
Identifier: GO:0070797
Parent terms: is a regulation of cleistothecium development; is a negative regulation of sporocarp development involved in sexual reproduction
Regulates: negatively regulates cleistothecium development
